# GREB1 (growth regulating estrogen receptor binding 1)

Organism: Homo sapiens
Source: TransmiR v3, ChIP-seq

Level 1: binding at a predicted promoter (13):
- hsa-mir-4429
- hsa-mir-4256
- hsa-mir-4530
- hsa-mir-4505
- hsa-mir-612
- hsa-mir-550a-2
- hsa-mir-12117
- hsa-mir-12136
- hsa-mir-3648-2
- hsa-mir-550b-2
- hsa-mir-550b-1
- hsa-mir-5093
- hsa-mir-10396a

Level 2: binding at a promoter supported by high-throughput data (10):
hsa-mir-21 hsa-mir-301a hsa-mir-3162 hsa-mir-4485 hsa-mir-4506 hsa-mir-454 hsa-mir-4748 hsa-mir-4756 hsa-mir-638 hsa-mir-6793
